microRNA set: activin receptor activity, type I (GO:0016361)
Species: Homo sapiens
Database: miEAA, GO Annotations indirect mature

microRNAs (191):
hsa-let-7a-5p, hsa-let-7b-5p, hsa-let-7c-5p, hsa-let-7d-5p, hsa-let-7f-5p, hsa-let-7g-5p, hsa-miR-101-3p, hsa-miR-106a-5p, hsa-miR-106b-5p, hsa-miR-1207-3p, hsa-miR-122-5p, hsa-miR-1224-5p, hsa-miR-1237-5p, hsa-miR-128-1-5p, hsa-miR-128-2-5p, hsa-miR-128-3p, hsa-miR-1283, hsa-miR-130a-3p, hsa-miR-130b-3p, hsa-miR-1321, hsa-miR-1343-3p, hsa-miR-135b-5p, hsa-miR-140-5p, hsa-miR-142-3p, hsa-miR-147a,
hsa-miR-148a-3p, hsa-miR-148b-3p, hsa-miR-153-3p, hsa-miR-15a-5p, hsa-miR-17-5p, hsa-miR-181a-5p, hsa-miR-181c-5p, hsa-miR-182-5p, hsa-miR-186-5p, hsa-miR-1915-3p, hsa-miR-197-3p, hsa-miR-1972, hsa-miR-199a-5p, hsa-miR-19b-3p, hsa-miR-202-5p, hsa-miR-204-3p, hsa-miR-204-5p, hsa-miR-20a-5p, hsa-miR-20b-5p, hsa-miR-210-3p, hsa-miR-216a-3p, hsa-miR-22-3p, hsa-miR-24-3p, hsa-miR-26a-5p, hsa-miR-26b-5p,
hsa-miR-27a-3p, hsa-miR-27b-3p, hsa-miR-296-5p, hsa-miR-301a-3p, hsa-miR-301b-3p, hsa-miR-3120-5p, hsa-miR-3121-3p, hsa-miR-3127-3p, hsa-miR-3133, hsa-miR-3153, hsa-miR-3156-5p, hsa-miR-323a-3p, hsa-miR-335-5p, hsa-miR-338-3p, hsa-miR-342-3p, hsa-miR-3529-5p, hsa-miR-3609, hsa-miR-365a-3p, hsa-miR-3666, hsa-miR-3680-3p, hsa-miR-3681-3p, hsa-miR-3682-5p, hsa-miR-371a-5p, hsa-miR-371b-5p, hsa-miR-372-5p,
hsa-miR-373-5p, hsa-miR-376a-3p, hsa-miR-376a-5p, hsa-miR-376b-3p, hsa-miR-376c-3p, hsa-miR-379-5p, hsa-miR-384, hsa-miR-3927-3p, hsa-miR-412-3p, hsa-miR-4266, hsa-miR-4270, hsa-miR-4295, hsa-miR-4310, hsa-miR-4441, hsa-miR-4479, hsa-miR-448, hsa-miR-4480, hsa-miR-4488, hsa-miR-4505, hsa-miR-4514, hsa-miR-454-3p, hsa-miR-4638-3p, hsa-miR-4639-3p, hsa-miR-4643, hsa-miR-4646-5p,
hsa-miR-4650-5p, hsa-miR-466, hsa-miR-4668-5p, hsa-miR-4671-3p, hsa-miR-4684-5p, hsa-miR-4690-5p, hsa-miR-4692, hsa-miR-4695-5p, hsa-miR-4697-5p, hsa-miR-4698, hsa-miR-4699-3p, hsa-miR-4709-3p, hsa-miR-4724-5p, hsa-miR-4726-3p, hsa-miR-4731-5p, hsa-miR-4739, hsa-miR-4751, hsa-miR-4753-5p, hsa-miR-4756-5p, hsa-miR-4768-5p, hsa-miR-4779, hsa-miR-4789-3p, hsa-miR-4796-3p, hsa-miR-490-3p, hsa-miR-5004-5p,
hsa-miR-5088-3p, hsa-miR-518a-3p, hsa-miR-518b, hsa-miR-518c-3p, hsa-miR-518d-3p, hsa-miR-518f-3p, hsa-miR-5197-3p, hsa-miR-519d-3p, hsa-miR-526b-3p, hsa-miR-541-5p, hsa-miR-548ah-5p, hsa-miR-5571-3p, hsa-miR-5689, hsa-miR-5787, hsa-miR-603, hsa-miR-6080, hsa-miR-616-5p, hsa-miR-637, hsa-miR-6501-3p, hsa-miR-6724-5p, hsa-miR-6733-5p, hsa-miR-6739-5p, hsa-miR-6742-3p, hsa-miR-6754-5p, hsa-miR-6756-3p,
hsa-miR-676-5p, hsa-miR-6764-5p, hsa-miR-6773-5p, hsa-miR-6783-3p, hsa-miR-6783-5p, hsa-miR-6794-3p, hsa-miR-6795-3p, hsa-miR-6808-5p, hsa-miR-6817-3p, hsa-miR-6826-3p, hsa-miR-6831-5p, hsa-miR-6833-3p, hsa-miR-6837-3p, hsa-miR-6840-3p, hsa-miR-6846-5p, hsa-miR-6848-5p, hsa-miR-6852-5p, hsa-miR-6872-3p, hsa-miR-6873-3p, hsa-miR-6877-5p, hsa-miR-6887-3p, hsa-miR-6888-3p, hsa-miR-6893-5p, hsa-miR-7-5p, hsa-miR-7106-5p,
hsa-miR-7110-3p, hsa-miR-7113-5p, hsa-miR-7157-5p, hsa-miR-7160-5p, hsa-miR-765, hsa-miR-7975, hsa-miR-7977, hsa-miR-8063, hsa-miR-8083, hsa-miR-8485, hsa-miR-93-5p, hsa-miR-939-3p, hsa-miR-940, hsa-miR-942-5p, hsa-miR-95-5p, hsa-miR-98-5p
